Compound: EMBELIN
Species: Homo sapiens
Database: DSigDB
Evidence: PubChem bioassay activity

Targets (21):
- ALDH1A1 (aldehyde dehydrogenase 1 family member A1): Potency 19.9526 uM; Potency 23.7558 uM
- ALOX12 (arachidonate 12-lipoxygenase, 12S type): Potency 8.9125 uM
- ALOX15 (arachidonate 15-lipoxygenase): Potency 5.0119 uM
- BCL2L1 (BCL2 like 1)
- CRHBP (corticotropin releasing hormone binding protein)
- CRHR2 (corticotropin releasing hormone receptor 2)
- CYP2C9 (cytochrome P450 family 2 subfamily C member 9): Potency 25.1189 uM
- CYP2D6 (cytochrome P450 family 2 subfamily D member 6 (gene/pseudogene)): Potency 1.9953 uM
- FASN (fatty acid synthase)
- GSTO1 (glutathione S-transferase omega 1)
- HPGD (15-hydroxyprostaglandin dehydrogenase): Potency 14.1254 uM
- MAPT (microtubule associated protein tau): Potency 10.0 uM; Potency 19.9526 uM
- MC4R (melanocortin 4 receptor)
- MCL1 (MCL1 apoptosis regulator, BCL2 family member)
- PAFAH2 (platelet activating factor acetylhydrolase 2)
- PIN1 (peptidylprolyl cis/trans isomerase, NIMA-interacting 1): Potency 28.1838 uM
- PLK1 (polo like kinase 1): Potency 29.9349 uM
- PPP1CA (protein phosphatase 1 catalytic subunit alpha)
- PTGER2 (prostaglandin E receptor 2)
- SENP8 (SUMO peptidase family member, NEDD8 specific)
- TP53 (tumor protein p53): Potency 12.5893 uM
